microRNA set: TXNDC5
Species: Homo sapiens
Database: miEAA, NPInter mature

microRNAs (30):
hsa-miR-548i hsa-miR-548c-3p hsa-miR-548h-5p hsa-miR-145-3p hsa-miR-30a-3p hsa-miR-30d-3p hsa-miR-548j-5p hsa-miR-96-3p hsa-miR-30c-1-3p hsa-miR-548l hsa-miR-548a-5p hsa-miR-1276 hsa-miR-300 hsa-miR-505-3p hsa-miR-7-2-3p hsa-miR-5195-3p hsa-miR-495-3p hsa-miR-548k hsa-miR-30e-3p hsa-miR-381-3p hsa-miR-548b-3p hsa-miR-548d-3p hsa-miR-548w hsa-miR-4280 hsa-miR-583
hsa-miR-30b-3p hsa-miR-559 hsa-miR-624-3p hsa-miR-548n hsa-miR-31-5p
